Set: PMC3102668-pone.0019774.s020.xls-LR6 Vs LR5-down Regulation-Human Gene
Species: Homo sapiens
Database: Enrichr library Rummagene signatures
Study: PMC3102668
Set type: gene sets mined from supplementary tables of open-access papers
Resource: https://rummagene.com/

Labelled down (111):
ARFIP1, ARL6IP5, ARPC1B, BCOR, BMPR1B, CBX3, CBX8, CCNI, CDO1, CENPF, CMTM3, CMTM7, COG8, COL6A1, CXCL12, CXCL14, CYTH2, DAG1, DAP, DBN1, DDAH2, DDB2, DERL2, DHX15, DPYSL3,
DUSP6, EXOSC7, FANCG, FEZ2, FSCN1, GAS2, GNB2, HDLBP, HNRNPDL, HNRNPUL1, HOXA10, HSPB2, IFNGR1, IL34, INPPL1, ITSN1, KDELR3, KIN, LAMB1, LIG1, LSM6, LUC7L3, LXN, MAGEH1, MAN1B1,
MAPK3, MARCKSL1, MED30, MEN1, MLLT3, MRGBP, MYOM1, NAB1, NCAPG2, NFKBIB, NIBAN1, NIPBL, NME6, NUP85, PAOX, PAPSS1, PDCD2, PDLIM7, PHKA2, PICALM, PITPNA, PITPNB, PLD3, PLOD1, POLD2,
PPFIBP2, PRKAG2, PTN, QPCT, RACGAP1, RHOB, RSRC1, SAP30, SEC62, SERP1, SLBP, SLC31A2, SLC35A1, SLC49A3, SLC6A12, SOAT1, SOX18, SRSF2, SUMO2, TBCB, TCEAL8, TCF4, TCFL5, TERF2IP, TGFB2,
TGFBI, TNFAIP8, TRAK1, TYMS, UBA3, UBXN4, VAT1, WLS, ZNF239, ZNF346, ZNF672
